Organism: Homo sapiens
Source: DGIdb

Targets (5):
- ABCB1 (ATP binding cassette subfamily B member 1): DTC
- ABCC1 (ATP binding cassette subfamily C member 1 (ABCC1 blood group)): DTC
- ABCG2 (ATP binding cassette subfamily G member 2 (JR blood group)): DTC
- ABCC3 (ATP binding cassette subfamily C member 3): DTC
- ABCC2 (ATP binding cassette subfamily C member 2): DTC

Compound: DELAVIRDINE
